autosomal dominant keratitis
Rattus norvegicus, Rat Genome Database disease ontology annotations

A keratitis characterized by corneal opacification and vascularization and foveal hypoplasia that has material basis in heterozygous mutation in the PAX6 gene on chromosome 11p13.

Identifier: DOID:0111383
Synonyms: dominantly inherited keratitis; hereditary keratitis
Parent terms: is a autosomal dominant disease; is a keratitis
Child terms with annotated genes: autosomal dominant keratitis-ichthyosis-deafness syndrome (1)
Evidence codes: ISO sequence orthology

Genes annotated directly (1):
- Pax6 (paired box 6): ISO from CTD; ISO from OMIM; ISO from ClinVar PMID:10234503; 1 more

Further genes annotated to more specific terms (1):
- Gjb2 (gap junction protein, beta 2)
